Regulator: RUNX1 (RUNX family transcription factor 1)
Organism: Homo sapiens
Source: RegNetwork

Targets (71):
- ALOX12 (arachidonate 12-lipoxygenase, 12S type)
- AR (androgen receptor)
- BAALC (BAALC binder of MAP3K1 and KLF4)
- BPI (bactericidal permeability increasing protein)
- CBFA2T2 (CBFA2/RUNX1 partner transcriptional co-repressor 2)
- CBFA2T3 (CBFA2/RUNX1 partner transcriptional co-repressor 3)
- CBFB (core-binding factor subunit beta)
- CCL3 (C-C motif chemokine ligand 3)
- CCND1 (cyclin D1)
- CCND2 (cyclin D2)
- CCND3 (cyclin D3)
- CD34 (CD34 molecule)
- CD6 (CD6 molecule)
- CDK6 (cyclin dependent kinase 6)
- CEBPA (CCAAT enhancer binding protein alpha)
- CEBPB (CCAAT enhancer binding protein beta)
- CSF1 (colony stimulating factor 1)
- CSF1R (colony stimulating factor 1 receptor)
- CSF2 (colony stimulating factor 2)
- CTBP1 (C-terminal binding protein 1)
- CTBP2 (C-terminal binding protein 2)
- ELANE (elastase, neutrophil expressed)
- ELF2 (E74 like ETS transcription factor 2)
- ELF4 (E74 like ETS transcription factor 4)
- EP300 (EP300 lysine acetyltransferase)
- FHL2 (four and a half LIM domains 2)
- FOS (Fos proto-oncogene, AP-1 transcription factor subunit)
- FOXP3 (forkhead box P3)
- GP1BA (glycoprotein Ib platelet subunit alpha)
- HDAC1 (histone deacetylase 1)
- HDAC2 (histone deacetylase 2)
- HIPK1 (homeodomain interacting protein kinase 1)
- HIPK2 (homeodomain interacting protein kinase 2)
- IL2 (interleukin 2)
- IL3 (interleukin 3)
- ITGA2B (integrin subunit alpha 2b)
- ITGB2 (integrin subunit beta 2)
- JUN (Jun proto-oncogene, AP-1 transcription factor subunit)
- JUP (junction plakoglobin)
- KAT6A (lysine acetyltransferase 6A)
- KAT6B (lysine acetyltransferase 6B)
- KLF4 (KLF transcription factor 4)
- KLK3 (kallikrein related peptidase 3)
- LGALS3 (galectin 3)
- MAD2L1 (mitotic arrest deficient 2 like 1)
- MECOM (MDS1 and EVI1 complex locus)
- MIR27A (microRNA 27a)
- MPL (MPL proto-oncogene, thrombopoietin receptor)
- MPO (myeloperoxidase)
- MYH10 (myosin heavy chain 10)
- MYL9 (myosin light chain 9)
- NCAM1 (neural cell adhesion molecule 1)
- NCOR2 (nuclear receptor corepressor 2)
- NF1 (neurofibromin 1)
- NFKB1 (nuclear factor kappa B subunit 1)
- PAX5 (paired box 5)
- PF4 (platelet factor 4)
- PIK3CD (phosphatidylinositol-4,5-bisphosphate 3-kinase catalytic subunit delta)
- PRKCQ (protein kinase C theta)
- RELA (RELA proto-oncogene, NF-kB subunit)
- SLC22A4 (solute carrier family 22 member 4)
- SPI1 (Spi-1 proto-oncogene)
- SUV39H1 (SUV39H1 histone lysine methyltransferase)
- SYMPK (symplekin scaffold protein)
- TAFAZZIN (tafazzin, phospholipid-lysophospholipid transacylase)
- TIMP1 (TIMP metallopeptidase inhibitor 1)
- TLE1 (TLE family member 1, transcriptional corepressor)
- TLE2 (TLE family member 2, transcriptional corepressor)
- VEGFA (vascular endothelial growth factor A)
- WWTR1 (WW domain containing transcription regulator 1)
- YAP1 (Yes1 associated transcriptional regulator)
